# negative regulation of adenosine receptor signaling pathway

Organism: Dictyostelium discoideum
Source: Gene Ontology annotations
Aspect: biological process
Evidence codes: IBA biological aspect of ancestor

Any process that stops, prevents, or reduces the frequency, rate or extent of the adenosine receptor signaling pathway. The adenosine receptor pathway is the series of molecular signals generated as a consequence of an adenosine receptor binding to one of its physiological ligands.

Genes annotated directly (1):
- ada (adenosine deaminase): involved in, IBA

Identifier: GO:0060169
Synonyms: negative regulation of adenosine receptor signalling pathway
Parent terms: is a negative regulation of G protein-coupled receptor signaling pathway; is a regulation of adenosine receptor signaling pathway
Regulates: negatively regulates G protein-coupled adenosine receptor signaling pathway
